# negative regulation of gene expression, epigenetic

Organism: Homo sapiens
Source: Harmonizome dataset GO Biological Process Annotations 2025
Set type: biological process
Association: gene-biological process associations from curated gene annotations
Measurement: association by literature curation

Any epigenetic process that stops, prevents or reduces the rate of gene expression. (Gene Ontology, GO_0045814)

Genes (111):
APOBEC3A_B APOBEC3B APOBEC3C APOBEC3F APOBEC3G APOBEC3H ASZ1 BAHD1 BAZ2A BRCA1 BTBD18 CBX1 CBX3 CBX5 CHEK1 COMMD3-BMI1 CREBZF DNMT1 DNMT3A DNMT3L EED EPC1 EZH1 EZH2 H1-0
H2AB1 H2AB2 H2AC1 H2AC11 H2AC12 H2AC14 H2AC19 H2AC20 H2AC21 H2AC25 H2AC4 H2AC6 H2AC7 H2AJ H2AL3 H2AP H2AX H2AZ1 H2AZ2 HDAC1 HDAC2 HDAC4 HDAC5 HDAC6 HDAC8
HDAC9 HELLS HEMK2 HMGA2 HMGB1 IFI16 ING3 KMT2D L3MBTL1 LMNA LMNB1 LMNB2 LRIF1 MACROH2A1 MACROH2A2 MAGI1 MECP2 METTL4 MOV10 MPHOSPH8 MTA1 MTF2 MYC PCID2 PHF1
PHF19 POLE3 PPHLN1 PPM1D RB1 SAMD7 SCMH1 SDR16C5 SIN3A SIRT1 SIRT2 SIRT6 SIRT7 SMARCA1 SMARCA2 SMARCA4 SMARCA5 SMARCAD1 SMYD5 SPTY2D1 SUV39H2 TASOR TEX15 TEX19 TFAP2C
TNP1 TRIM27 TRIM37 UBR2 UHRF1 UHRF2 USP7 WT1 ZNF445 ZNF91 ZNF93

Link: http://amigo.geneontology.org/amigo/term/GO:0045814
